Intracellular metabolism of fatty acids regulates insulin secretion
Homo sapiens, miEAA, miRPathDB Reactome mature

microRNAs (2):
- hsa-miR-26a-1-3p
- hsa-miR-448
